ethanolamine kinase activity
Drosophila melanogaster, Gene Ontology annotations

Catalysis of the reaction: ATP + ethanolamine = ADP + 2 H+ + phosphoethanolamine.

Identifier: GO:0004305
Parent terms: is a kinase activity; is a phosphotransferase activity, alcohol group as acceptor
Aspect: molecular function
Evidence codes: IBA biological aspect of ancestor; IDA direct assay; IEA electronic annotation; ISS sequence or structural similarity

Genes annotated directly (2):
- eas (easily shocked): enables, IDA PMID:7923374; IEA; IBA
- CG2201 (uncharacterized protein): enables, ISS; IBA
